Organism: Drosophila melanogaster
Source: Gene Ontology annotations
Aspect: biological process
Evidence codes: IMP mutant phenotype

Genes annotated directly (2):
- Sec61alpha (Sec61 alpha subunit): involved in, IMP PMID:24332855
- TER94 (Transitional endoplasmic reticulum 94): involved in, IMP PMID:24332855

GO term: positive regulation of viral entry into host cell
Any process that activates or increases the frequency, rate or extent of the introduction of viral entry into the host cell.
Identifier: GO:0046598
Synonyms: positive regulation of viral penetration into host cell
Parent terms: is a regulation of viral entry into host cell; is a positive regulation by symbiont of entry into host; is a positive regulation of viral life cycle
Regulates: positively regulates symbiont entry into host cell
